nuclear-transcribed mRNA catabolic process, deadenylation-dependent decay (GO:0000288)
Homo sapiens, miEAA, GO Annotations indirect mature

microRNAs (243):
hsa-let-7a-5p hsa-let-7b-5p hsa-let-7c-5p hsa-let-7d-5p hsa-let-7e-5p hsa-let-7f-5p hsa-let-7g-5p hsa-let-7i-5p hsa-miR-1-3p hsa-miR-1207-5p hsa-miR-1227-3p hsa-miR-1247-3p hsa-miR-126-5p hsa-miR-1275 hsa-miR-1277-5p hsa-miR-128-3p hsa-miR-1285-3p hsa-miR-129-5p hsa-miR-1297 hsa-miR-1299 hsa-miR-1305 hsa-miR-130b-3p hsa-miR-153-5p hsa-miR-155-5p hsa-miR-17-3p
hsa-miR-1827 hsa-miR-183-5p hsa-miR-190a-3p hsa-miR-191-3p hsa-miR-1910-3p hsa-miR-1913 hsa-miR-193b-3p hsa-miR-196b-5p hsa-miR-1976 hsa-miR-202-3p hsa-miR-214-5p hsa-miR-218-5p hsa-miR-221-3p hsa-miR-2392 hsa-miR-23a-3p hsa-miR-24-3p hsa-miR-2467-3p hsa-miR-26a-5p hsa-miR-26b-5p hsa-miR-27a-3p hsa-miR-27b-3p hsa-miR-29a-3p hsa-miR-3129-3p hsa-miR-3152-5p hsa-miR-3163
hsa-miR-3174 hsa-miR-3175 hsa-miR-3187-5p hsa-miR-3189-5p hsa-miR-3190-5p hsa-miR-3192-5p hsa-miR-324-3p hsa-miR-33a-3p hsa-miR-346 hsa-miR-34b-3p hsa-miR-3529-5p hsa-miR-3606-3p hsa-miR-3612 hsa-miR-3614-5p hsa-miR-3667-3p hsa-miR-3689d hsa-miR-369-3p hsa-miR-374a-5p hsa-miR-374b-5p hsa-miR-377-5p hsa-miR-379-5p hsa-miR-383-3p hsa-miR-3924 hsa-miR-3926 hsa-miR-3927-3p
hsa-miR-3929 hsa-miR-3942-3p hsa-miR-409-3p hsa-miR-410-3p hsa-miR-421 hsa-miR-423-3p hsa-miR-423-5p hsa-miR-4252 hsa-miR-4257 hsa-miR-4279 hsa-miR-4284 hsa-miR-4317 hsa-miR-4323 hsa-miR-4422 hsa-miR-4433a-3p hsa-miR-4447 hsa-miR-4451 hsa-miR-4458 hsa-miR-4465 hsa-miR-4472 hsa-miR-4478 hsa-miR-4481 hsa-miR-4493 hsa-miR-4500 hsa-miR-4524a-3p
hsa-miR-4525 hsa-miR-4534 hsa-miR-454-3p hsa-miR-455-3p hsa-miR-4665-5p hsa-miR-4695-5p hsa-miR-4704-5p hsa-miR-4722-3p hsa-miR-4723-5p hsa-miR-4745-5p hsa-miR-4758-3p hsa-miR-4763-3p hsa-miR-4774-3p hsa-miR-4782-5p hsa-miR-4785 hsa-miR-4795-3p hsa-miR-483-3p hsa-miR-484 hsa-miR-485-5p hsa-miR-499a-3p hsa-miR-499b-3p hsa-miR-5010-5p hsa-miR-5011-5p hsa-miR-513a-3p hsa-miR-513a-5p
hsa-miR-513c-3p hsa-miR-516b-5p hsa-miR-5186 hsa-miR-5189-5p hsa-miR-548a-5p hsa-miR-548ab hsa-miR-548ac hsa-miR-548ad-5p hsa-miR-548ae-5p hsa-miR-548ak hsa-miR-548am-5p hsa-miR-548ap-5p hsa-miR-548aq-5p hsa-miR-548ar-5p hsa-miR-548as-5p hsa-miR-548au-5p hsa-miR-548av-5p hsa-miR-548ay-5p hsa-miR-548b-5p hsa-miR-548bb-3p hsa-miR-548bb-5p hsa-miR-548c-5p hsa-miR-548d-3p hsa-miR-548d-5p hsa-miR-548e-5p
hsa-miR-548h-3p hsa-miR-548h-5p hsa-miR-548i hsa-miR-548j-5p hsa-miR-548k hsa-miR-548l hsa-miR-548n hsa-miR-548o-5p hsa-miR-548s hsa-miR-548w hsa-miR-548y hsa-miR-548z hsa-miR-550b-2-5p hsa-miR-550b-3p hsa-miR-5580-3p hsa-miR-5583-5p hsa-miR-559 hsa-miR-5689 hsa-miR-569 hsa-miR-5692b hsa-miR-5692c hsa-miR-5698 hsa-miR-5699-5p hsa-miR-5700 hsa-miR-5706
hsa-miR-586 hsa-miR-605-3p hsa-miR-6077 hsa-miR-6081 hsa-miR-6086 hsa-miR-612 hsa-miR-6126 hsa-miR-6134 hsa-miR-615-3p hsa-miR-625-5p hsa-miR-627-3p hsa-miR-646 hsa-miR-6499-3p hsa-miR-650 hsa-miR-6500-3p hsa-miR-6511a-5p hsa-miR-6512-3p hsa-miR-6513-3p hsa-miR-6514-3p hsa-miR-6516-5p hsa-miR-661 hsa-miR-665 hsa-miR-6720-5p hsa-miR-6721-5p hsa-miR-6727-3p
hsa-miR-6731-5p hsa-miR-6734-3p hsa-miR-6747-3p hsa-miR-6752-3p hsa-miR-6778-3p hsa-miR-6791-3p hsa-miR-6793-3p hsa-miR-6793-5p hsa-miR-6798-5p hsa-miR-6799-5p hsa-miR-6811-3p hsa-miR-6829-3p hsa-miR-6831-5p hsa-miR-6836-3p hsa-miR-6840-3p hsa-miR-6847-3p hsa-miR-6847-5p hsa-miR-6849-3p hsa-miR-6851-5p hsa-miR-6853-3p hsa-miR-6860 hsa-miR-6870-5p hsa-miR-6880-5p hsa-miR-6884-5p hsa-miR-6888-5p
hsa-miR-7111-5p hsa-miR-7113-3p hsa-miR-744-5p hsa-miR-766-3p hsa-miR-7847-3p hsa-miR-7977 hsa-miR-8054 hsa-miR-8062 hsa-miR-8082 hsa-miR-8085 hsa-miR-877-3p hsa-miR-877-5p hsa-miR-92a-2-5p hsa-miR-92a-3p hsa-miR-93-3p hsa-miR-939-3p hsa-miR-9500 hsa-miR-98-5p
